Organism: Rattus norvegicus
Source: Gene Ontology annotations
Aspect: biological process
Evidence codes: IEA electronic annotation; ISO sequence orthology

Genes annotated directly (4):
- Exosc5 (exosome component 5): involved in, ISO
- Exosc6 (exosome component 6): involved in, IEA; ISO
- Exosc3 (exosome component 3): involved in, IEA; ISO
- Exosc4 (exosome component 4): involved in, IEA; ISO

Further genes annotated to more specific terms (4):
- Aicda (activation-induced cytidine deaminase)
- Apobec1 (apolipoprotein B mRNA editing enzyme catalytic subunit 1)
- Apobec3 (apolipoprotein B mRNA editing enzyme catalytic subunit 3)
- Cdadc1 (cytidine and dCMP deaminase domain containing 1)

GO term: DNA deamination
The removal of an amino group from a nucleotide base in DNA. An example is the deamination of cytosine to produce uracil.
Identifier: GO:0045006
Parent terms: is a DNA modification
Child terms with annotated genes: DNA cytosine deamination (4)
